# MASA syndrome

Organism: Homo sapiens
Source: Rat Genome Database disease ontology annotations
Evidence codes: EXP inferred from experiment; IAGP association of genotype and phenotype; ISS sequence or structural similarity

A hereditary spastic paraplegia that is characterized by hydrocephalus, spasticity of the lower limbs, adducted thumbs, aphasia, seizures, agenesis of the corpus callosum and intellectual disability in the mild to moderate range.

Genes annotated directly (3):
- ATN1 (atrophin 1): IAGP from ClinVar PMID:25741868
- L1CAM (L1 cell adhesion molecule): EXP from CTD PMID:7920659; IAGP from ClinVar; IAGP from OMIM; 20 more
- TUBB3 (tubulin beta 3 class III): IAGP from ClinVar PMID:25741868

Identifier: DOID:0060246
Synonyms: adducted thumb with mental retardation; clasped thumb and mental retardation; congenital clasped thumb with mental retardation; Crash syndrome; Gareis-Mason syndrome; hereditary spastic paraplegia 1
Parent terms: is a X-linked recessive disease; is a intellectual disability; is a syndrome; is a hereditary spastic paraplegia
